Organism: Rattus norvegicus
Source: Gene Ontology annotations
Aspect: biological process
Evidence codes: ISO sequence orthology

Genes annotated directly (1):
- Ext1 (exostosin glycosyltransferase 1): acts upstream of or within, ISO

Further genes annotated to more specific terms (8):
- Fcgr1a (Fc gamma receptor 1A)
- LOC134481532 (low affinity immunoglobulin gamma Fc region receptor III)
- Fcgr2a (Fc gamma receptor 2A)
- Gata3 (GATA binding protein 3)
- Fcgr2b (Fc gamma receptor 2B)
- Fcer1a (Fc epsilon receptor Ia)
- Ephb6 (Eph receptor B6)
- Fcgr3a (Fc gamma receptor 3A)

GO term: hypersensitivity
An inflammatory response to an exogenous environmental antigen or an endogenous antigen initiated by the adaptive immune system.
Identifier: GO:0002524
Parent terms: is a acute inflammatory response to antigenic stimulus
Child terms with annotated genes: type IV hypersensitivity (2); type II hypersensitivity (5); type I hypersensitivity (1)
